larval intersegmental nerve sensory neuron
Drosophila melanogaster, Alliance of Genome Resources curated wild-type expression

Larval sensory neuron that fasciculates with an intersegmental nerve. In abdominal segments 1-7, these are the sensory neurons located in the dorsal and lateral clusters (Campos-Ortega and Hartenstein, 1997; Singhania and Grueber, 2014).

Identifier: FBbt:00001998
Synonyms: anterior fascicle sensory neuron
Parent terms: is a embryonic/larval sensory neuron; is a larval PNS neuron; part of larval peripheral nervous system
Child terms with annotated genes: desB neuron (2); desC neuron (2); desD neuron (2); des2 neuron (2); dch3 neuron (2); lesA neuron (4); lesB neuron (2); lesC neuron (3); les3 neuron (1); larval abdominal lch5 neuron (17); larval dorsal multidendritic neuron (31); larval abdominal lateral multidendritic neuron ldaB (1); larval abdominal lateral multidendritic neuron ldaA (5); larval thoracic lateral multidendritic neuron (3)

Genes expressed here (1):
- trio (trio): (third instar larval stage, immunohistochemistry) PMID:22442703

Further genes annotated to more specific terms (47):
bdwf, brat, brm, CG5359, ChAT, Cirl, ct, dar1, Dnaaf3, Dnah3, Dnai2, elav, en, esn, fd3F, futsch, gcm, Gr66a, iav, IFT46, Ih, kn, lola, lov, mbl,
Mical, nan, nompC, nub, Oseg2, pdm2, ppk, Rfx, Rh6, rho, RluA-1, RluA-2, robo1, Root, Rop, shep, smid, sn, Ten-m, Trim9, TrpA1, tutl
